WHSC1 (part 1 of 2)
Homo sapiens, Harmonizome dataset ENCODE Transcription Factor Targets

Wolf-Hirschhorn syndrome candidate 1. This gene encodes a protein that contains four domains present in other developmental proteins: a PWWP domain, an HMG box, a SET domain, and a PHD-type zinc finger. It is expressed ubiquitously in early development. Wolf-Hirschhorn syndrome (WHS) is a malformation syndrome associated with a hemizygous deletion of the distal short arm of chromosome 4. This gene maps to the 165 kb WHS critical region and has also been involved in the chromosomal translocation t(4;14)(p16.3;q32.3) in multiple myelomas. Alternative splicing of this gene results in multiple transcript variants encoding different isoforms. Some transcript variants are nonsense-mediated mRNA (NMD) decay candidates, hence not represented as reference sequences. [provided by RefSeq, Jul 2008] (NCBI Entrez Gene Database, 7468)

Link: http://www.ncbi.nlm.nih.gov/gene/7468
Set type: transcription factor
Association: target gene-transcription factor associations by binding of transcription factor near transcription start site of gene
Measurement: transcription factor DNA-binding by ChIP-seq

Genes (5538):
AAAS, AARS1, AARSD1, AASDH, AASDHPPT, AATF, ABCA11P, ABCA15P, ABCA17P, ABCA3, ABCA5, ABCA8, ABCA9, ABCB10, ABCB7, ABCC1, ABCC13, ABCC5, ABCD3, ABCG2, ABCG5, ABCG8, ABHD10, ABHD11, ABHD12,
ABHD17A, ABHD17B, ABHD18, ABHD2, ABHD5, ABI1, ABL2, ABT1, ABTB2, ACAA2, ACACA, ACAD11, ACADM, ACAP2, ACAT1, ACBD5, ACBD6, ACCS, ACER2, ACKR5, ACLY, ACO1, ACO2, ACOT11, ACOT13,
ACOT7, ACOT8, ACOT9, ACOX1, ACOX3, ACP5, ACSF2, ACSF3, ACSL3, ACSL4, ACSM3, ACTC1, ACTG2, ACTL6A, ACTN1, ACTR10, ACTR3, ACTR3B, ACTR8, ACVR1C, ACVR2B, ACYP2, ADAM15, ADAM9, ADAMTS13,
ADAMTS6, ADAR, ADCY7, ADGRB3, ADGRD1, ADGRE5, ADGRF2P, ADGRF3, ADGRG5, ADHFE1, ADIPOR1, ADM, ADNP, ADO, ADORA1, ADPRHL1, ADRA2C, ADSL, AFDN, AFDN-DT, AFG1L, AFG2A, AFG3L1P, AFMID, AGA,
AGAP7P, AGBL2, AGBL3, AGGF1, AGK, AGL, AGO3, AGO4, AGTPBP1, AHCTF1, AHCY, AHSP, AIDA, AIRIM, AK2, AK3, AK9, AKAP11, AKAP8, AKAP8L, AKAP9, AKIP1, AKIRIN2, AKR1E2, AKR7A2P1,
AKT1S1, AKTIP, ALAD, ALAS1, ALAS2, ALDH18A1, ALDH1L2, ALDH2, ALDH5A1, ALDH6A1, ALDH9A1, ALDOA, ALG1, ALG12, ALG5, ALG6, ALKBH2, ALKBH6, ALKBH8, ALMS1, ALS2, AMBP, AMDHD2, AMMECR1L, AMOTL1,
AMZ2, AMZ2P1, ANAPC1, ANAPC13, ANAPC16, ANAPC5, ANG, ANGEL2, ANGPT1, ANGPTL4, ANGPTL7, ANGPTL8, ANKAR, ANKH, ANKHD1, ANKHD1-EIF4EBP3, ANKIB1, ANKLE2, ANKMY2, ANKRA2, ANKRD11, ANKRD12, ANKRD13C, ANKRD13C-DT, ANKRD18DP,
ANKRD2, ANKRD27, ANKRD31, ANKRD33, ANKRD34A, ANKRD37, ANKRD40CL, ANKRD42, ANKRD45, ANKRD46, ANKRD49, ANKRD50, ANKRD54, ANKRD55, ANKRD62P1-PARP4P3, ANKS1A, ANKS3, ANKS4B, ANLN, ANO10, ANP32A, ANP32E, ANTXR2, ANXA1, ANXA6,
AOC2, AOPEP, AP1AR, AP1G1, AP2B1, AP3B2, AP4E1, AP5S1, APAF1, APBA2, APBA3, APC, APEX1, APH1A, API5, APLF, APLP1, APLP2, APMAP, APOBEC3C, APOBR, APOC1, APOC2, APOC4, APOC4-APOC2,
APOL6, APOO, APPBP2, APPL1, APRT, AQP6, AQR, ARCN1, AREL1, ARF4, ARF6, ARFGEF2, ARFIP1, ARFRP1, ARG2, ARHGAP1, ARHGAP12, ARHGAP19, ARHGAP19-SLIT1, ARHGAP27, ARHGAP27P1, ARHGAP5, ARHGAP5-AS1, ARHGEF1, ARHGEF11,
ARID2, ARID4B, ARID5A, ARID5B, ARIH1, ARK2N, ARL11, ARL14EP, ARL2BP, ARL6IP5, ARL6IP6, ARMC1, ARMC10, ARMC2, ARMC8, ARMCX3, ARMCX5, ARMCX5-GPRASP2, ARMH1, ARMH3, ARNT, ARPC1A, ARPC1B, ARPC5, ARPC5L,
ARPP19, ARRDC2, ARSA, ARSB, ARV1, ASAH1, ASAH2B, ASAP2, ASB1, ASB16, ASB16-AS1, ASB7, ASCC1, ASCC3, ASF1A, ASF1B, ASH1L, ASMT, ASNS, ASNSD1, ASPSCR1, ASTE1, ATAD1, ATAD2, ATAD2B,
ATAD5, ATE1, ATF3, ATF7, ATG10, ATG13, ATG2B, ATG3, ATG4B, ATG5, ATG7, ATIC, ATL1, ATM, ATOSA, ATP10D, ATP11B, ATP13A1, ATP1B3, ATP23, ATP2A3, ATP2C1, ATP2C2, ATP5F1A, ATP5F1D,
ATP5MC1, ATP5MC2, ATP5MF, ATP5MF-PTCD1, ATP5MG, ATP5MJ, ATP5PD, ATP6AP2, ATP6V0A1, ATP6V0C, ATP6V1C1, ATP6V1E2, ATP8A1, ATP8B3, ATPAF2, ATR, ATRN, ATXN1, ATXN2, ATXN2L, ATXN7L3, ATXN7L3B, AUNIP, AURKAIP1, AURKAP1,
AURKB, AVEN, AVP, AVPR1B, AXDND1, AZI2, AZIN1, B3GALNT2, B3GALT5-AS1, B3GALT6, B3GAT3, B3GNT2, B3GNT5, B3GNT8, B4GALNT1, B4GALT1, B9D2, BABAM1, BACE1-AS, BACH1, BAGE, BAGE2, BAGE3, BAGE4, BAGE5,
BAHCC1, BAIAP2, BAIAP2L1, BAMBI, BANF1, BAP1, BATF, BATF3, BAX, BAZ1A, BAZ2A, BBC3, BBIP1, BBOF1, BBS10, BBS12, BBS2, BBS4, BBS5, BBS7, BBS9, BCAP29, BCAS3, BCAT1, BCDIN3D,
BCKDHB, BCKDK, BCL10, BCL2A1, BCL2L11, BCL3, BCL7B, BCL7C, BCORL1, BDH2, BDNF-AS, BEND3, BEND6, BET1, BEX4, BFAR, BFSP1, BICD1, BICDL1, BICDL3P, BICRA, BID, BIRC2, BIRC6, BIRC7,
BIVM, BLM, BLOC1S1, BLOC1S1-RDH5, BLOC1S2, BLOC1S5, BLOC1S5-TXNDC5, BLOC1S6, BLTP3B, BLVRB, BLZF1, BMP8B, BMPR1A, BMPR2, BMS1, BMS1P4, BNIPL, BOLA3, BOLA3-DT, BORCS5, BORCS6, BORCS7, BORCS7-ASMT, BPGM, BPNT1,
BRCA2, BRD1, BRD10, BRD4, BRF2, BRICD5, BRIP1, BRK1, BRME1, BRMS1L, BROX, BRPF3, BRSK2, BRWD1-AS1, BSG, BST2, BTBD10, BTBD8, BTBD9, BTD, BTF3, BTF3L4, BTG1, BTG2, BTG3,
BTK, BTN2A2, BTN3A1, BTN3A2, BTN3A3, BUD13, BUD31, BZW1, BZW2, C10orf88, C10orf95, C11ORF48, C11orf52, C11orf58, C11orf65, C11orf71, C12orf57, C15orf40, C15orf61, C16orf46, C16orf89, C17orf58, C18ORF21, C18orf32, C18orf54,
C19orf25, C19orf44, C19orf73, C19orf81, C1GALT1, C1GALT1C1, C1orf122, C1orf159, C1orf210, C1orf52, C1orf53, C1orf56, C1orf74, C1QC, C1RL, C20orf141, C20orf204, C21orf91, C22orf15, C2CD3, C2CD5, C2orf15, C2orf42, C2orf69, C2orf76,
C3, C3orf38, C3orf80, C4orf33, C4orf36, C4orf46, C5AR2, C5orf24, C6orf120, C6orf89, C8orf74, C9orf40, C9orf85, CA13, CA8, CAB39L, CABIN1, CACNB1, CACUL1, CACYBP, CAGE1, CALB1, CALCOCO2, CALM1, CALM2,
CALM3, CALML4, CALR3, CAMK1D, CAMKMT, CAMSAP2, CAMTA1, CAMTA2, CAPG, CAPN10, CAPN2, CAPN7, CAPN9, CAPNS1, CAPRIN1, CAPRIN2, CARM1, CARNMT1, CASD1, CASKIN1, CASP8, CASP9, CATIP, CATSPERD, CATSPERG,
CAVIN1, CAVIN2, CBFA2T2, CBL, CBLB, CBLIF, CBR4, CBS, CBX1, CBX3, CBX5, CBY3, CC2D1A, CCAR1, CCAR2, CCDC102A, CCDC102B, CCDC117, CCDC121, CCDC126, CCDC134, CCDC137, CCDC138, CCDC146, CCDC15,
CCDC150, CCDC159, CCDC163, CCDC17, CCDC171, CCDC18, CCDC180, CCDC191, CCDC196, CCDC22, CCDC25, CCDC28A, CCDC32, CCDC43, CCDC47, CCDC50, CCDC59, CCDC61, CCDC66, CCDC7, CCDC71L, CCDC83, CCDC88C, CCDC90B, CCL24,
CCL25, CCL26, CCL5, CCN1, CCNA2, CCNC, CCNE1, CCNE2, CCNF, CCNG1, CCNG2, CCNJ, CCNK, CCNL1, CCNT1, CCNYL1, CCP110, CCR10, CCR4, CCRL2, CCSER2, CCT2, CCT3, CCT4, CCT6A,
CCT6A2P, CCT8L2, CD160, CD2BP2, CD300C, CD320, CD37, CD3D, CD40, CD44, CD5, CD59, CD69, CD72, CD79A, CD79B, CD82, CDADC1, CDC14B, CDC20B, CDC25A, CDC25C, CDC27, CDC40, CDC42BPA,
CDC42EP1, CDC42SE1, CDC42SE2, CDC50A, CDC5L, CDC73, CDCA2, CDCA3, CDCA5, CDH1, CDHR1, CDHR2, CDIN1, CDIPT, CDK12, CDK13, CDK17, CDK19, CDK3, CDK5R1, CDK5RAP3, CDK7, CDKAL1, CDKL1, CDKL4,
CDKN3, CDPF1, CDS1, CDS2, CDV3, CEACAM16, CEBPB, CELA1, CEMIP2, CEMP1, CENPBD1P, CENPE, CENPF, CENPI, CENPK, CENPL, CENPN, CENPO, CENPP, CENPQ, CENPS, CENPS-CORT, CENPT, CENPU, CENPW,
CEP120, CEP128, CEP152, CEP164, CEP19, CEP192, CEP290, CEP295, CEP350, CEP43, CEP44, CEP55, CEP57L1, CEP63, CEP68, CEP76, CEP83, CEP85L, CEP89, CEP97, CERCAM, CERK, CERS2, CERS5, CERT1,
CES4A, CETN3, CETN4P, CETP, CFAP141, CFAP221, CFAP251, CFAP263, CFAP299, CFAP36, CFAP43, CFAP57, CFAP61, CFDP1, CFL1P1, CFL2, CFLAR-AS1, CGGBP1, CGRRF1, CHAF1B, CHAMP1, CHCHD2, CHCHD6, CHD1, CHD1L,
CHD6, CHD8, CHEK1, CHEK2P2, CHFR, CHIC2, CHID1, CHML, CHMP1A, CHMP1B, CHMP3, CHMP4C, CHORDC1, CHP1, CHPT1, CHRD, CHRM4, CHRNA5, CHST14, CHST3, CIAO1, CIAO2A, CIAPIN1, CIBAR1, CIBAR1-DT,
CIC, CIDEC, CIDECP1, CIMAP3, CISD2, CITED1, CITED4, CKAP2, CKAP5, CKLF, CKLF-CMTM1, CLASP1, CLASP2, CLBA1, CLCC1, CLDN10, CLDN15, CLDN20, CLDN23, CLDN6, CLEC11A, CLEC16A, CLGN, CLIC4, CLIP1,
CLIP2, CLK1, CLMB, CLN3, CLN5, CLN8, CLNS1A, CLP1, CLPB, CLPP, CLPTM1, CLSPN, CLSTN1, CLTC, CLU, CLUL1, CLYBL, CMAS, CMC1, CMC2, CMPK2, CMSS1, CMTM4, CMTM6, CMTM7,
CMTR2, CNBP, CNDP2, CNEP1R1, CNIH1, CNNM2, CNNM4, CNOT1, CNOT10, CNOT2, CNOT6, CNOT6L, CNOT7, CNP, CNPPD1, CNPY4, CNR2, CNTFR, CNTN2, CNTNAP2, CNTROB, COA1, COA7, COG2, COG3,
COG6, COIL, COL6A4P1, COL6A5, COLGALT1, COMMD1, COMMD10, COMMD2, COMMD4, COMMD8, COP1, COPB1, COPG1, COPS2, COPS3, COPS4, COPS5, COPS7A, COQ10B, COQ6, COQ9, CORIN, CORO1A, CORO1B, CORO7,
CORO7-PAM16, COX11, COX15, COX16, COX18, COX5A, COX6A1, COX6B1, COX7A2, COX7C, COX8A, COXFA4, CP, CPAP, CPD, CPEB1, CPEB3, CPNE1, CPNE3, CPPED1, CPQ, CPSF2, CPVL, CPXM1, CR1,
CRBN, CREB1, CREB3L3, CREBBP, CREBRF, CREBZF, CRELD1, CRELD2, CREM, CRIPT, CRISP2, CRK, CRLF3, CRNDE, CRPPA, CRTAP, CRTC1, CRTC3, CRY2, CRYAB, CRYBB2P1, CRYM, CSAD, CSAG1, CSDC2,
CSDE1, CSE1L, CSF1R, CSNK1E, CSNK1G1, CSNK1G2, CSNK1G3, CSPP1, CST3, CST8, CSTF2, CSTF2T, CSTF3, CSTPP1, CT55, CTBS, CTDSP1, CTDSPL, CTDSPL2, CTH, CTHRC1, CTNNA1, CTNNBIP1, CTNNBL1, CTPS2,
CTRL, CTSC, CTSD, CTSL, CTSV, CTTN, CTTNBP2NL, CUEDC2, CUL2, CUL4A, CUTC, CWC25, CXCL1, CXorf38, CXorf58, CXXC1, CXXC1P1, CYB561, CYB5B, CYB5R1, CYB5R4, CYCS, CYLD, CYP20A1, CYP26A1,
CYP46A1, CYP4V2, CYP51A1, CYRIB, CYSRT1, CYTH1, CYTH3, CZIB, DAB2, DACT3, DAG1, DAGLB, DANCR, DAP, DAP3, DAPK3, DAPP1, DARS2, DAZAP2, DBF4, DBF4B, DBI, DBT, DCAF12, DCAF13,
DCAF15, DCAF16, DCAF4L1, DCAF7, DCAF8, DCAKD, DCBLD1, DCBLD2, DCD, DCDC1, DCLRE1A, DCLRE1C, DCP1A, DCPH1, DCTD, DCTN2, DCTPP1, DCUN1D1, DCUN1D5, DDA1, DDHD1, DDI2, DDIAS, DDR2, DDRGK1,
DDX10, DDX11, DDX18, DDX19A, DDX19B, DDX20, DDX23, DDX27, DDX28, DDX42, DDX51, DDX54, DDX6, DDX60L, DEDD2, DEFB132, DEGS1, DEK, DELE1, DENND2B, DENND2C, DENND2D, DENND5B, DENND6B, DENR,
DEPDC1, DEPDC1B, DEPDC5, DEPDC7, DEPP1, DEPTOR, DERL1, DESI1, DET1, DEXI, DGAT2L6, DGKD, DGKE, DHCR24, DHDDS, DHDH, DHFR, DHFR2, DHPS, DHRS1, DHRS11, DHRS4, DHRS4-AS1, DHRS7, DHRS7B,
DHRSX, DHTKD1, DHX38, DHX40, DHX57, DHX8, DHX9, DIABLO, DIAPH1, DICER1, DICER1-AS1, DIPK2A, DIS3, DIS3L, DIS3L2, DIXDC1, DKFZP434J0226, DKKL1, DLAT, DLEC1, DLEU2, DLEU7, DLG1, DLG2, DLK2,
DLL3, DLST, DLX3, DLX4, DMAC2, DMWD, DMXL2, DNAAF10, DNAAF19, DNAAF2, DNAAF3, DNAAF5, DNAAF8, DNAAF9, DNAH14, DNAH8, DNAI1, DNAI4, DNAI7, DNAJA2, DNAJB1, DNAJB11, DNAJB13, DNAJB14, DNAJC1,
DNAJC10, DNAJC14, DNAJC19, DNAJC2, DNAJC21, DNAJC24, DNAJC28, DNAJC5, DNAJC6, DNAL1, DNASE1, DNASE1L1, DNASE1L2, DNASE2, DND1, DNM1L, DNM2, DNMBP, DNMT1, DNPH1, DNTTIP1, DNTTIP2, DOCK11, DOCK4, DOCK7,
DONSON, DOP1B, DORIP1, DOT1L, DPCD, DPH3, DPH5, DPM1, DPM3, DPP3, DPP9, DPY19L3, DPY19L4, DPY30, DPYSL5, DR1, DRAM1, DRC5, DRC8, DSC2, DSCC1, DSCR4, DSCR8, DSCR9, DSE,
DSG2, DTD2, DTL, DTWD1, DTWD2, DTX4, DUOX2, DUOXA2, DUS2, DUSP10, DUSP11, DUSP12, DUSP14, DUSP15, DUSP18, DUSP21, DUSP23, DVL3, DYM, DYNC1I2, DYNC1LI1, DYNC2I2, DYNC2LI1, DYNLL1, DYNLRB2,
DYNLT2, DYRK1B, DZIP1, E2F5, E2F6, E4F1, EAF1, EAF2, EARS2, EBAG9, EBF1, EBF4, EBLN2, EBNA1BP2, EBPL, ECH1, ECHDC1, ECHDC3, ECI1, ECI2, ECM1, ECPAS, ECSCR, ECSIT, EDC4,
EDEM1, EDEM2, EDF1, EDN2, EDRF1, EEA1, EEF1A1, EEF1A2, EEF1AKMT2, EEF1B2, EEF2K, EEPD1, EFCAB11, EFCAB13, EFCAB7, EFHB, EFL1, EFNA1, EFNA3, EFNB2, EFR3A, EFTUD2, EGF, EGR3, EHBP1L1,
EHD2, EHF, EHHADH, EI24, EID1, EID2, EID2B, EIF1, EIF1AD, EIF1B, EIF2A, EIF2AK1, EIF2AK2, EIF2B3, EIF2B5, EIF2S2, EIF2S3, EIF3A, EIF3H, EIF3L, EIF3M, EIF4A1, EIF4A3, EIF4E, EIF4E2,
EIF4EBP2, EIF4G3, EIF5, EIPR1, ELAC1, ELANE, ELAVL3, ELF1, ELF5, ELK4, ELL, ELMOD2, ELOA, ELOB, ELOC, ELOF1, ELOVL3, ELOVL7, ELP3, ELP4, ELP6, EMC10, EMC2, EMC3, EMC4,
EMC7, EMC9, EME1, EMID1, EML6, EMP2, EMP3, EMSY, ENC1, ENDOD1, ENGASE, ENHO, ENKUR, ENOSF1, ENTPD3, ENTPD3-AS1, ENTPD5, ENTPD7, ENTR1, EOGT, EOLA1, EOLA2, EPB41L4A, EPB41L5, EPC1,
EPC2, EPHA10, EPHB4, EPM2A, EPN1, EPOP, EPRS1, EPS15, ERAL1, ERBIN, ERC1, ERCC1, ERCC3, ERCC4, ERCC5, ERCC6L2, ERCC6L2-AS1, ERCC8, EREG, ERLIN1, ERMAP, ERMARD, ERMN, ERMP1, ERO1A,
ERO1B, ERP44, ERRFI1, ERV3-1, ERVFRD-1, ERVK13-1, ESAM, ESCO1, ESD, ESF1, ESPNP, ESR2, ESRRB, ETAA1, ETFA, ETFDH, ETFRF1, ETHE1, ETNK1, ETNPPL, ETV1, ETV5, EVA1C, EVL, EWSR1,
EXD1, EXD3, EXO1, EXO5, EXOC1, EXOC2, EXOC6B, EXOG, EXOSC6, EXPH5, EXT1, EXT2, EXTL2, EXTL3, EZR, F11R, F2R, F2RL1, FAABTP, FAAP20, FAAP24, FABP5P3, FAF1, FAF2, FAHD1,
FAHD2A, FAIM, FAM114A1, FAM114A2, FAM120A, FAM120B, FAM131A, FAM131B, FAM133B, FAM135A, FAM156A, FAM161A, FAM161B, FAM162A, FAM167B, FAM168A, FAM171A1, FAM174A, FAM184B, FAM185A, FAM187B, FAM219A, FAM227B, FAM229B, FAM234B,
FAM24B, FAM24B-CUZD1, FAM3A, FAM3C, FAM43A, FAM50A, FAM8A1, FAN1, FANCA, FANCB, FANCC, FANCD2, FANCF, FANCG, FANCL, FANCM, FANK1, FAR1, FARP2, FARS2, FASTKD2, FASTKD5, FATE1, FBF1, FBLN7,
FBXL13, FBXL14, FBXL17, FBXL18, FBXL20, FBXL22, FBXL4, FBXL6, FBXL9P, FBXO11, FBXO17, FBXO22, FBXO22-AS1, FBXO27, FBXO28, FBXO30, FBXO31, FBXO32, FBXO33, FBXO42, FBXO45, FBXO48, FBXO8, FBXO9, FBXW11, FBXW2,
FBXW4, FCF1, FCGR2A, FCHO2, FCHSD2, FCRLB, FDFT1, FDX1, FDX2, FEM1A, FER, FFAR1, FFAR2, FGF11, FGF13, FGF18, FGF2, FGF22, FGF5, FGFBP3, FGFR1, FGFR4, FGGY, FHIP2B, FIG4,
FILIP1L, FIRRM, FITM2, FJX1, FKBP10, FKBP3, FKBP7, FKBP8, FKBP9, FKRP, FKSG29, FKTN, FLAD1, FLCN, FLJ23867, FLJ36000, FLJ37035, FLJ45513, FLNB, FLT3LG, FLVCR1, FLVCR1-DT, FLYWCH1, FLYWCH2, FMNL3,
FNBP1L, FNBP4, FNDC11, FNDC3A, FNDC3B, FNDC4, FNDC8, FNIP1, FNTA, FNTB, FOS, FOXA1, FOXD1, FOXG1, FOXJ3, FOXK1, FOXM1, FOXRED1, FOXRED2, FPR3, FREM3, FRG1, FRG1BP, FRS2, FSD2,
FTL, FTO, FUBP1, FUCA1, FUCA2, FUNDC1, FUNDC2, FUT4, FUT8, FUZ, FYB1, FYN, FYTTD1, FZD1, FZD2, FZD3, FZD4, FZD7, FZD8, G2E3, G3BP2, GAB2, GABARAPL2, GABRA3, GADD45B,
GAL, GAL3ST4, GALC, GALK2, GALNS, GALNT1, GALNT11, GALNT4, GAN, GANC, GAPVD1, GAR1, GAREM1, GARIN5A, GAS2L1, GATA6, GATAD2B, GATC, GBA1, GBE1, GBF1, GCAT, GCC2, GCDH, GCFC2,
GCH1, GCHFR, GCK, GCKR, GCLC, GCLM, GCNT2, GCOM1, GCSH, GDAP1, GDAP2, GDE1, GDF15, GDF2, GDPD1, GEMIN2, GEMIN5, GET1, GET4, GFM1, GFM2, GFOD1, GFOD2, GFRA3, GGA1,
GGA3, GGCT, GGH, GGNBP2, GGPS1, GHDC, GID4, GIGYF2, GIMAP7, GINM1, GINS3, GINS4, GIP, GIPC1, GIPR, GJB1, GK, GLCCI1, GLG1, GLI1, GLMN, GLO1, GLP1R, GLS, GLTP,
GLTPD2, GLUD1, GMDS, GMFB, GMNN, GMPS, GNG13, GNG5, GNG8, GNL3, GNPDA1, GNPDA2, GNPNAT1, GNRH1, GNRH2, GNRHR2, GOLGA1, GOLGA5, GOLGA7, GOLGA8A, GOLGB1, GOLPH3L, GOLT1B, GON4L, GON7,
GOPC, GORAB, GOSR1, GOSR2, GOT1, GOT1L1, GOT2, GP6, GPALPP1, GPAT3, GPATCH11, GPATCH2L, GPATCH3, GPATCH8, GPC2, GPC5, GPCPD1, GPD1, GPD1L, GPHN, GPI, GPN1, GPN2, GPR107, GPR108,
GPR155, GPR162, GPR63, GPR85, GPRC5A, GPRC5B, GPX2, GPX4, GPX5, GPX7, GRAMD1A, GRAMD2A, GRAMD4, GRB2, GRIK1-AS1, GRIK1-AS2, GRM8, GRPEL1, GRSF1, GSDMD, GSDME, GSK3B, GSR, GSTA4, GSTCD,
GSTO1, GSTT1, GSTZ1, GTF2A2, GTF2E1, GTF2F2, GTF2H5, GTF2I, GTF3C2, GTF3C6, GTPBP10, GTPBP8, GTSE1, GTSE1-DT, GUCA1B, GUF1, GULP1, GUSB, GXYLT1, GXYLT2, GYG1, GYPA, GZMM, H1-0, H1-3,
H1-4, H2AC12, H2AC13, H2AC15, H2AC16, H2AC20, H2AC21, H2AC4, H2AZ1, H2AZ2, H2BC12, H2BC13, H2BC15, H2BC21, H2BC5, H3-4, H3C10, H3C12, H3C2, H4C1, H4C11, H4C12, H4C2, H4C3, H4C8,
H4C9, HACD1, HACD2, HACE1, HACL1, HACL2, HAGH, HAND1, HAND2, HAND2-AS1, HARBI1, HASPIN, HAT1, HAUS1, HAUS4, HAUS5, HAUS6, HAUS7, HAX1, HBBP1, HBE1, HBG2, HBP1, HCFC2, HCG11,
HCG18, HCLS1, HCN3, HCST, HDAC1, HDAC10, HDAC2, HDAC8, HDGFL2, HDGFL3, HDHD2, HDHD5-AS1, HDIP1, HEATR1, HEATR3, HEATR5B, HEATR6, HECA, HELQ, HELZ, HELZ2, HEMK2, HEPH, HERC1, HERC4,
HERC6, HERPUD2, HES1, HES3, HES7, HEXB, HEXIM1, HEXIM2, HEY1, HEY2, HFM1, HHEX, HHIPL1, HIBADH, HIBCH, HIF1A, HIF1A-AS2, HIGD1A, HIGD1C, HIGD2A, HIGD2B, HIKESHI, HINT1, HIPK3, HIVEP1,
HIVEP2, HJV, HLA-E, HLCS, HLTF, HM13, HMCES, HMGB1, HMGB2, HMGCR, HMGXB3, HMGXB4, HMX3, HNMT, HNRNPA1, HNRNPA1L2, HNRNPA1P10, HNRNPA2B1, HNRNPC, HNRNPL, HNRNPUL1, HOMER1, HOMEZ, HOXB6, HOXB8,
HOXD12, HPD, HPGD, HPRT1, HPS1, HPS3, HPS6, HR, HROB, HS3ST3B1, HSBP1, HSD11B1L, HSD17B11, HSD17B14, HSF2, HSF2BP, HSP90B3P, HSPA13, HSPA4, HSPA4L, HSPA5, HSPA6, HSPA8, HSPB1, HSPB2,
HSPB2-C11orf52, HSPB6, HSPBAP1, HSPBP1, HTR1D, HTR5A, HTT, HTT-AS, HUNK, HUS1B, HVCN1, HYAL2, HYCC1, HYCC2, HYMAI, HYOU1, HYPK, IARS1, IARS2, IBA57, IBTK, ICA1, ICAM1, ICAM5, ICE1,
ID2, ID3, IDH3B, IDI1, IDS, IER3, IFI35, IFITM5, IFNGR1, IFRD1, IFT122, IFT140, IFT20, IFT46, IFT57, IFT70A, IFT70B, IFT80, IFT88, IGBP1, IGF2, IGF2BP2-AS1, IGFBP4, IGHMBP2, IGSF8,
IKBIP, IKBKG, IL10, IL10RB, IL13RA1, IL17D, IL17RA, IL17RC, IL17RE, IL18RAP, IL19, IL1RN, IL27, IL27RA, IL2RA, IL2RG, IL32, IL36B, IL5RA, IL6R, IL6ST, ILF3, ILKAP, IMMP1L, IMMT,
IMP3, IMP4, IMPA2, IMPACT, INCENP, INE2, ING1, ING4, ING5, INIP, INKA2, INO80B, INO80B-WBP1, INPP5B, INPP5F, INPP5K, INPPL1, INSIG2, INSM2, INSYN2B, INTS10, INTS12, INTS14, INTS15, INTS2,
INTS3, INTS4, INTS7, INTU, INVS, IP6K1, IPO11, IPO7, IPO8, IPPK, IQCB1, IQCN, IQUB, IRAG1, IRAK1, IRAK2, IRAK4, IRF6, IRF9, IRX5, ISCA2, ISG15, ISG20, ISG20L2, ISOC1,
ISOC2, IST1, ISX, ISYNA1, ITCH, ITFG2, ITGA3, ITGA9, ITGAM, ITGAX, ITGB3BP, ITGB8, ITM2A, ITM2B, ITPA, ITPK1-AS1, ITPKA, ITPR1, ITPR2, ITPR3, ITPRID2, ITPRIPL2, ITSN2, JAGN1, JAK2,
JARID2, JMJD6, JMJD7, JMJD7-PLA2G4B, JOSD2, JPT1, JPX, JUN, JUNB, JUND, KAT2B, KATNA1, KATNBL1, KBTBD2, KBTBD3, KBTBD4, KBTBD6, KBTBD7, KBTBD8, KCNC3, KCNC4, KCNE4, KCNG4, KCNH1, KCNH4,
KCNK1, KCNMB3, KCNN3, KCNN4, KCNQ1, KCTD13, KCTD16, KCTD18, KCTD2, KCTD20, KCTD3, KCTD4, KCTD9, KDELR1, KDELR2, KDELR3, KDM1B, KDM4A, KDM4B, KDM4C, KDM8, KDSR, KEAP1, KGD4, KHDC1,
KHDC1L, KHDRBS1, KIAA0040, KIAA0586, KIAA0753, KIAA0825, KIAA1191, KIAA1328, KIAA1586, KIAA1958, KICS2, KIF11, KIF13A, KIF18A, KIF1B, KIF20B, KIF21A, KIF23, KIF2A, KIF4A, KIFAP3, KISS1, KIT, KIZ, KLC1,
KLF13, KLF5, KLF6, KLF9, KLHDC1, KLHDC2, KLHDC7B, KLHDC8B, KLHDC9, KLHL11, KLHL12, KLHL2, KLHL20, KLHL24, KLHL26, KLHL27, KLHL28, KLHL30, KLHL32, KLHL4, KLHL42, KLHL5, KLHL7, KLHL8, KLK1,
KLK8, KLLN, KMT2A, KMT2C, KMT5A, KMT5B, KNL1, KPNA2, KPNA5, KRABD4, KRAS, KRCC1, KRIT1, KRT10, KRT10-AS1, KRT2, KRT3, KRT79, KRT80, KRTAP5-5, KSR1, KTI12, LACTB2, LAG3, LAGE3,
LAMP2, LAMTOR4, LANCL2, LAPTM4A, LARGE2, LARP1, LARP1B, LARP4, LARS1, LAT, LATS1, LBX2, LCA5, LCAT, LCLAT1, LCMT1, LDAH, LDHA, LDHD, LEAP2, LEFTY2, LEKR1, LEMD3, LENG8, LENG9,
LETM1, LGALS1, LGALS4, LGALS9, LGR4, LHB, LIAS, LIFR, LIG1, LIME1, LIN52, LIN7B, LIN7C, LIN9, LINC00111, LINC00173, LINC00200, LINC00265, LINC00311, LINC00410, LINC00470, LINC00475, LINC00520, LINC00526, LINC00596,
LINC00597, LINC01465, LINC01565, LINC01588, LINC01816, LINC02210, LINC02716, LINC02913, LINGO1, LINS1, LIPT1, LIPT2, LITAF, LLPH, LMBR1, LMBRD1, LMO4, LNP1, LNPEP, LNPK, LNX1, LNX2, LOC100128288, LOC100128361, LOC100128682,
LOC100129083, LOC100130238, LOC100130357, LOC100130872, LOC100131564, LOC100131691, LOC100132215, LOC100132356, LOC100132831, LOC100133091, LOC100133286, LOC100270746, LOC100287036, LOC100287042, LOC100288069, LOC100288842, LOC100288846, LOC100289230, LOC100289361, LOC100289511, LOC100289561, LOC100335030, LOC100379224, LOC100499484, LOC100505549,
LOC100505715, LOC100506083, LOC100506207, LOC100506368, LOC100506474, LOC100506804, LOC100506844, LOC100507156, LOC100507250, LOC100507346, LOC100507373, LOC100507377, LOC100507462, LOC100507557, LOC100533997, LOC100630923, LOC145783, LOC152225, LOC157273, LOC256880, LOC257396, LOC283693, LOC284023, LOC284080, LOC286059,
LOC286190, LOC286367, LOC339874, LOC391322, LOC399815, LOC401127, LOC440028, LOC440117, LOC440600, LOC440700, LOC441455, LOC441666, LOC493754, LOC554206, LOC642236, LOC642852, LOC643441, LOC643770, LOC644656, LOC644961, LOC646626, LOC647323, LOC648987, LOC652276, LOC727896,
LOC728175, LOC728613, LOC728752, LOC729506, LOC93622, LOH12CR2, LONP1, LONP2, LONRF1, LOXL2, LPGAT1, LPIN2, LPIN3, LRBA, LRFN1, LRG1, LRGUK, LRIF1, LRIG2, LRIT2, LRIT3, LRP1, LRP4, LRP6, LRR1,
LRRC15, LRRC17, LRRC25, LRRC27, LRRC28, LRRC37A3, LRRC40, LRRC41, LRRC58, LRRC59, LRRC8C, LRRC8C-DT, LRRC8E, LRRCC1, LRRFIP2, LRRN3, LRRN4, LSG1, LSM11, LSM14B, LSM4, LSM6, LTA4H, LTAP1, LTBP4,
LTBR, LTK, LTN1, LUZP1, LXN, LY6D, LYPD3, LYPLA1, LYPLA2, LYPLAL1, LYRM4, LYRM9, LYSMD2, LYST, LYZ, LZIC, LZTS2, M6PR, MAB21L2, MACC1, MACIR, MACROD1, MAD2L1, MAFA, MAFK,
MAGEA10, MAGEA12, MAGEC1, MAGEC2, MAGEF1, MAGEH1, MAGI3, MAGIX, MAGOHB, MAGT1, MAIP1, MAK, MAK16, MALSU1, MALT1, MAMDC4, MAML1, MAML3, MAN1A2, MANBA, MANBAL, MANEA, MAP1B, MAP1LC3A, MAP1LC3B,
MAP1LC3B2, MAP2K1, MAP3K3, MAP4K4, MAP4K5, MAP7, MAPK12, MAPK15, MAPK6, MAPKAP1, MAPKAPK2, MAPKBP1, MAPRE1, MAPRE2, MAPT, MARCHF2, MARCHF3, MARCHF5, MARCHF7, MARCHF8, MARCHF9, MARS2, MARVELD1, MARVELD2, MAST2,
MATCAP2, MATR3, MAU2, MAVS, MAZ, MBD1, MBD3, MBD4, MBD5, MBLAC1, MBNL2, MBOAT7, MBTPS2, MC1R, MCAT, MCCC1, MCCC2, MCEE, MCF2L2, MCHR1, MCIDAS, MCM3, MCM3AP, MCM4, MCM8,
MCMBP, MCRS1, MCTS1, MCTS2, MCU, MCUB, MDC1, MDH1B, MDM2, MDP1, ME1, ME2, MED10, MED13, MED17, MED19, MED21, MED23, MED24, MED25, MED29, MED30, MED7, MEF2D, MEG3,
MEGF8, MELTF-AS1, MEMO1, MESD, MESTIT1, METAP1D, METTL13, METTL14, METTL15, METTL16, METTL18, METTL23, METTL25, METTL25B, METTL27, METTL6, MEX3B, MEX3D, MFAP1, MFAP3, MFF, MFHAS1, MFN1, MFSD8, MGAT2,
MGAT3, MGAT4B, MGC12916, MGST2, MIA2, MIB1, MIB2, MICAL3, MICALL1, MICOS10, MICOS10-NBL1, MICOS13, MICU1, MICU2, MIER1, MIER2, MIER3, MIF4GD, MINDY1, MINDY2, MINDY3, MINPP1, MIPOL1, MIR101-1, MIR103A1,
MIR103B1, MIR105-1, MIR105-2, MIR106B, MIR10A, MIR1182, MIR1193, MIR1205, MIR1225, MIR1238, MIR124-3, MIR1257, MIR1276, MIR128-1, MIR129-1, MIR1291, MIR1292, MIR1324, MIR133A1, MIR140, MIR144, MIR146B, MIR148A, MIR1538, MIR1539,
MIR181A2, MIR181A2HG, MIR181B2, MIR187, MIR188, MIR1915, MIR1915HG, MIR195, MIR199A1, MIR202, MIR208A, MIR21, MIR22, MIR22HG, MIR23A, MIR23AHG, MIR23B, MIR24-1, MIR24-2, MIR25, MIR26A1, MIR27A, MIR27B, MIR29A, MIR301A,
MIR3064, MIR3074, MIR30B, MIR3128, MIR3143, MIR3150A, MIR3150B, MIR3155A, MIR3155B, MIR3175, MIR3178, MIR3184, MIR3188, MIR3189, MIR3193, MIR3198-2, MIR3199-1, MIR3199-2, MIR32, MIR320A, MIR320C1, MIR328, MIR329-1, MIR329-2, MIR330,
MIR335, MIR3619, MIR3649, MIR3650, MIR3651, MIR3658, MIR3659, MIR365A, MIR3661, MIR3662, MIR3667HG, MIR3671, MIR3677, MIR3678, MIR3688-1, MIR3688-2, MIR375, MIR3909, MIR3913-1, MIR3913-2, MIR3926-1, MIR3926-2, MIR3939, MIR3975, MIR423,
MIR4273, MIR4274, MIR4278, MIR4280, MIR4304, MIR4316, MIR4441, MIR4442, MIR4449, MIR4461, MIR4484, MIR449A, MIR449B, MIR449C, MIR451A, MIR451B, MIR4521, MIR4522, MIR4523, MIR4524A, MIR4531, MIR4536-1, MIR4633, MIR4635, MIR4656,
MIR4658, MIR4659A, MIR4659B, MIR4665, MIR4666A, MIR4667, MIR4670, MIR4678, MIR4683, MIR4687, MIR4698, MIR4706, MIR4707, MIR4708, MIR4709, MIR4711, MIR4716, MIR4717, MIR4726, MIR4727, MIR4728, MIR4732, MIR4738, MIR4740, MIR4745,
MIR4748, MIR4749, MIR4754, MIR4755, MIR4757, MIR4763, MIR4777, MIR4779, MIR4797, MIR4798, MIR4802, MIR4803, MIR494, MIR497, MIR5047, MIR532, MIR548C, MIR548J, MIR548K, MIR548Z, MIR553, MIR555, MIR569, MIR570, MIR574
